signaling receptor binding
Pseudomonas aeruginosa PAO1, Gene Ontology annotations

Binding to one or more specific sites on a receptor molecule, a macromolecule that undergoes combination with a hormone, neurotransmitter, drug or intracellular messenger to initiate a change in cell function.

Identifier: GO:0005102
Parent terms: is a protein binding
Aspect: molecular function
Evidence codes: IEA electronic annotation

Genes annotated directly (2):
- pys2 (pyocin-S2): enables, IEA
- PA3866 (pyocin protein): enables, IEA
